GO term: DNA binding
Organism: Macaca mulatta
Source: Gene Ontology annotations
Aspect: molecular function
Further genes annotated only to more specific terms: 915
Evidence codes: IBA biological aspect of ancestor; IEA electronic annotation; ISS sequence or structural similarity
Any molecular function by which a gene product interacts selectively and non-covalently with DNA (deoxyribonucleic acid).
Identifier: GO:0003677
Parent terms: is a nucleic acid binding
Child terms with annotated genes: DNA secondary structure binding (31); bent DNA binding (1); damaged DNA binding (64); double-stranded DNA binding (1491); single-stranded DNA binding (108); DNA binding, bending (11); chromatin DNA binding (99); sequence-specific DNA binding (1528); DNA end binding (3); triplex DNA binding (2); G-quadruplex DNA binding (8); flap-structured DNA binding (2)

Genes annotated directly (6):
- ERCC1 (ERCC excision repair 1, endonuclease non-catalytic subunit): contributes to, IEA | enables, IEA
- ERCC4 (ERCC excision repair 4, endonuclease catalytic subunit): enables, IEA | contributes to, IEA
- FOXH1 (forkhead box H1): enables, IEA | contributes to, IEA
- MYC (MYC proto-oncogene, bHLH transcription factor): enables, ISS
- RFC3 (replication factor C subunit 3): enables, IEA | contributes to, IEA
- SMAD2 (SMAD family member 2): contributes to, IEA | enables, IEA

Genes annotated directly: enables, IEA (1061):
A0A1D5Q2R6, A0A5F7ZRK6, A0A5F7ZUD2, A0A5F8A5A0, A0A5F8AA05, A0A5F8AHF5, A0A5F8ALM3, A0A5F8AM90, A0A5F8AQS5, ADNP, ADNP2, AGER, AHR, AIFM1, AIFM2, AIRE, AKAP8, AKAP8L, AKAP9, ALX1, ALX3, ALX4, ANHX, ANKRD1, APEX1,
APEX2, AR, ARID1A, ARID1B, ARID4A, ARID4B, ARID5A, ARID5B, ARX, ASCL3, ASXL1, ASXL2, ASXL3, ATF1, ATF2, ATF3, ATF4, ATOH1, BACH1, BACH2, BANF1, BANP, BARHL1, BARHL2, BARX1,
BARX2, BATF, BATF2, BATF3, BAZ2A, BAZ2B, BBX, BEND2, BEND3, BEND4, BEND5, BEND6, BEND7, BHLHE40, BHLHE41, BLM, BMAL1, BORCS8, BRCA1, BRIP1, BSX, BTAF1, CAMTA1, CAMTA2, CARF,
CCDC25, CCNT1, CDC5L, CDK9, CDX1, CDX2, CDX4, CEBPB, CEBPG, CENPA, CENPT, CENPW, CERS2, CERS3, CERS4, CERS5, CERS6, CGAS, CIC, CLOCK, CPHXL, CR2, CREB1, CREB3L4, CREM,
CRX, CTCF, CTCFL, CUX1, CUX2, CXXC1, CXXC4, CXXC5, DBX1, DBX2, DCLRE1A, DDIT3, DDX11, DDX3X, DDX41, DEAF1, DEDD, DEK, DFFB, DLX1, DLX2, DLX3, DLX4, DLX5, DLX6,
DMBX1, DMRT1, DMRT2, DMRTA1, DMRTA2, DMRTB1, DMRTC2, DMTF1, DNAJC2, DNMT3A, DNTT, DNTTIP1, DOT1L, DPRX, DRGX, DUXB, E2F1, E2F3, E2F4, E2F6, E2F7, E2F8, E4F1, EBF1, EBF2,
EBF3, EBF4, EDF1, EEPD1, EGR1, EGR2, EHF, ELF1, ELF2, ELF3, ELF4, ELF5, ELK1, ELK3, ELK4, EME1, EME2, EMX1, EMX2, EN1, EN2, EOMES, EP300, EP400, EPAS1,
ERCC2, ERCC3, ERCC5, ERCC6, ERF, ERFL, ERG, ESR1, ESR2, ESRRA, ESRRB, ESRRG, ESX1, ETS1, ETS2, ETV1, ETV2, ETV3, ETV3L, ETV4, ETV5, ETV6, ETV7, EVX1, EVX2,
EXO1, EZH2, F6PS34, F6W2A6, F6YRS3, F7C6W4, F7DM39, F7FBW6, F7GBT6, F7GGJ1, FAN1, FANCM, FBH1, FBXL19, FBXO21, FEN1, FEV, FLI1, FOS, FOSB, FOSL1, FOSL2, FOXA1, FOXA2, FOXA3,
FOXB1, FOXB2, FOXC1, FOXC2, FOXD1, FOXD2, FOXD3, FOXE1, FOXE3, FOXF1, FOXF2, FOXG1, FOXI1, FOXI2, FOXI3, FOXJ1, FOXJ2, FOXJ3, FOXK1, FOXK2, FOXL2, FOXM1, FOXN1, FOXN2, FOXN3,
FOXN4, FOXO1, FOXO3, FOXO4, FOXO6, FOXP1, FOXP3, FOXP4, FOXQ1, FOXR1, FOXR2, FOXS1, GABPA, GATA1, GATA2, GATA4, GATA5, GATA6, GBX1, GBX2, GCFC2, GCM1, GCM2, GEN1, GLI1,
GLIS1, GLIS2, GMEB1, GMEB2, GPBP1, GPBP1L1, GRHL1, GSC, GSC2, GSX1, GSX2, GTF2A1, GTF2B, GTF2E2, GTF2F1, GTF2I, GTF2IRD1, GTF3A, GTF3C1, H1-0, H1-1, H1-10, H1-2, H1-3, H1-4,
H1-5, H1-6, H1-8, H2AB3, H2AC1, H2AC12, H2AC13, H2AC14, H2AC16, H2AC20, H2AC21, H2AC25, H2AC6, H2AC7, H2AC8, H2AJ, H2AX, H2AZ1, H2AZ2, H3-3B, H3-4, H3Y1, HAND1, HBP1, HDAC1,
HDAC3, HDAC4, HDX, HELT, HEMK1, HES1, HES2, HES4, HES5, HES6, HES7, HESX1, HEY1, HEY2, HEYL, HHEX, HIF1A, HIF3A, HINFP, HIST2H3A, HIVEP1, HIVEP3, HLX, HMBOX1, HMG20A,
HMG20B, HMGA1, HMGA2, HMGB1, HMGB3, HMGB4, HMGXB3, HMGXB4, HMX1, HMX2, HMX3, HNF1A, HNF1B, HNF4A, HNF4G, HNRNPU, HOMEZ, HOPX, HOXA1, HOXA10, HOXA11, HOXA13, HOXA2, HOXA3, HOXA4,
HOXA5, HOXA6, HOXA7, HOXA9, HOXB1, HOXB13, HOXB2, HOXB4, HOXB5, HOXB6, HOXB7, HOXB8, HOXB9, HOXC10, HOXC11, HOXC12, HOXC13, HOXC4, HOXC5, HOXC6, HOXC8, HOXC9, HOXD1, HOXD10, HOXD11,
HOXD12, HOXD13, HOXD3, HOXD4, HOXD8, HOXD9, HSF1, HSF2, IFIH1, IGHMBP2, IKZF1, ILF2, ILF3, IMPDH1, ING2, INO80, IRF1, IRF2, IRF3, IRF4, IRF5, IRF6, IRF7, IRF8, IRF9,
IRX1, IRX2, IRX3, IRX4, IRX5, IRX6, ISL1, ISL2, ISX, ITSN2, JARID2, JDP2, JUN, JUNB, JUND, KAT6A, KAT6B, KCNH7, KDM2A, KDM2B, KDM5A, KDM5B, KDM5C, KDM5D, KIF22,
KIN, KLF12, KLF13, KLF15, KLF16, KLF2, KLF7, KMT2A, KMT2B, LBX1, LBX2, LCOR, LCORL, LEF1, LEP, LEUTX, LHX1, LHX2, LHX3, LHX4, LHX5, LHX6, LHX8, LHX9, LIG1,
LIG3, LIPT2-AS1, LMX1A, LMX1B, LOC100424957, LOC114672301, LOC114674875, LOC115945174, LOC115945175, LOC115945177, LOC693887, LOC693939, LOC695887, LOC698459, LOC698860, LOC701962, LOC702793, LOC710545, LOC710748, LOC713120, LOC714689, LOC716490, LOC719262, LRRIQ1, LYL1,
MACROH2A1, MACROH2A2, MAF, MAFA, MAFB, MAFF, MAFG, MAFK, MAJIN, MAP1S, MAX, MBD1, MBD2, MBD3, MBD5, MBD6, MCM2, MCM3, MCM4, MCM5, MCM6, MCM7, MCM8, MCM9, MCMDC2,
MECP2, MED1, MED6, MEF2A, MEF2C, MEF2D, MEIOSIN, MEIS1, MEIS2, MEIS3, MEN1, MEOX1, MEOX2, MGA, MITF, MIXL1, MKX, MLF1, MLX, MNT, MNX1, MORC3, MPG, MSH2, MSH6,
MSL3, MSX1, MSX2, MTERF2, MUS81, MUTYH, MYB, MYBBP1A, MYBL1, MYBL2, MYO18A, MYPOP, MYRF, MYRFL, MYSM1, NACC1, NACC2, NANOG, NCOA1, NCOR1, NCOR2, NEIL1, NEIL2, NEIL3, NEURL4,
NEUROD1, NEUROD2, NFAT5, NFATC1, NFATC2, NFATC3, NFATC4, NFE2, NFE2L1, NFE2L2, NFE2L3, NFIA, NFIB, NFIC, NFIL3, NFIX, NFKB1, NFKB2, NFYA, NFYB, NFYC, NKX1-1, NKX1-2, NKX2-1, NKX2-2,
NKX2-3, NKX2-4, NKX2-5, NKX2-6, NKX2-8, NKX3-1, NKX3-2, NKX6-1, NKX6-2, NKX6-3, NOBOX, NOSTRIN, NOTO, NPAS2, NR1D1, NR1D2, NR1H2, NR1H3, NR1H4, NR1I2, NR1I3, NR2C1, NR2C2, NR2E1, NR2E3,
NR2F1, NR2F2, NR2F6, NR3C1, NR3C2, NR4A1, NR4A2, NR4A3, NR5A1, NR5A2, NR6A1, NRL, NSD2, NTHL1, NXPE3, OASL, OGG1, ONECUT1, ONECUT2, ONECUT3, ORC3, ORC4, ORC6, OTUD7A, OTUD7B,
OTX1, OTX2, OVOL2, OVOL3, PAGE4, PARP1, PAX1, PAX2, PAX3, PAX4, PAX5, PAX6, PAX7, PAX8, PAX9, PAXBP1, PBRM1, PBX1, PBX2, PBX3, PBX4, PCBP1, PCBP2, PCBP3, PCNA,
PDCD5, PDS5B, PDX1, PGBD1, PGR, PHOX2A, PHOX2B, PIAS2, PIAS4, PIN4, PITX1, PITX2, PITX3, PKNOX1, PKNOX2, PKP1, PKP2, PLAGL1, PMS1, PMS2, POGZ, POLA1, POLA2, POLB, POLD1,
POLD2, POLDIP2, POLE, POLE2, POLG, POLK, POLL, POLM, POLN, POLQ, POLR1A, POLR1B, POLR1C, POLR1D, POLR1E, POLR2A, POLR2B, POLR2C, POLR2E, POLR2F, POLR2J, POLR2K, POLR2L, POLR3A, POLR3B,
POLR3C, POLR3D, POLR3H, POLRMT, POT1, POU1F1, POU2AF1, POU2AF2, POU2AF3, POU2F1, POU2F2, POU2F3, POU3F1, POU3F2, POU3F3, POU3F4, POU4F1, POU4F2, POU5F1, POU6F1, POU6F2, PPARA, PPARD, PPARG, PRM1,
PRM2, PROP1, PROX1, PROX2, PRRX1, PRRX2, PTF1A, PTGES2, QRICH1, RABGEF1, RAD18, RAD50, RAD51, RAD51AP1, RAD51B, RAD51C, RAD51D, RAD52, RAG1, RAG2, RARA, RARB, RARG, RAX, RAX2,
RBPJ, RBPJL, RC3H2, REL, RELA, RELB, REST, REV1, REV3L, RFC2, RFC4, RFC5, RFX1, RFX2, RFX3, RFX4, RFX5, RFX6, RFX7, RFX8, RFXAP, RHOXF1, RHOXF2, RORA, RORB,
RORC, RPA1, RPA2, RPA3, RPL7, RPS3, RTEL1, RTF1, RTF2, RUNX1, RUNX2, RUNX3, RXRA, RXRB, RXRG, SAMD1, SAMD11, SAP30L, SATB1, SATB2, SETBP1, SETDB1, SETDB2, SETMAR, SFPQ,
SHOX2, SHPRH, SIM1, SIM2, SIRT6, SIX1, SIX2, SIX3, SIX4, SIX5, SIX6, SLC25A16, SLPI, SLX4, SMAD3, SMARCB1, SMARCE1, SNAPC4, SOX10, SOX11, SOX12, SOX13, SOX15, SOX17, SOX18,
SOX2, SOX21, SOX3, SOX30, SOX4, SOX5, SOX6, SOX7, SOX8, SP1, SP100, SP110, SP140, SP140L, SP3, SP4, SP5, SP8, SP9, SPDEF, SPHK1, SPI1, SPIB, SPIC, SPRTN,
SRCAP, SREBF1, SREBF2, SRF, SRY, SSBP1, SSBP2, SSBP3, SSBP4, SSRP1, STAT1, STAT2, STAT3, STAT4, STAT5A, STAT5B, STAT6, SUB1, SUPT6H, SUPV3L1, SWAP70, TADA2A, TAF1, TAF10, TAF11,
TAF12, TAF13, TAF1L, TAF6, TBP, TBPL1, TBPL2, TBR1, TBX1, TBX10, TBX15, TBX18, TBX19, TBX2, TBX20, TBX21, TBX22, TBX3, TBX4, TBX5, TBX6, TBXT, TCF3, TCF4, TCF7,
TCF7L1, TCF7L2, TCFL5, TDG, TDP2, TEAD2, TEAD3, TERF1, TERF2, TERT, TET1, TET3, TFAM, TFAP2C, TFAP2E, TFAP4, TFEB, TGIF1, TGIF2, TGIF2LX, THAP1, THAP10, THAP11, THAP12, THAP2,
THAP3, THAP4, THAP5, THAP6, THAP7, THAP8, THRA, THRB, TIAL1, TLR8, TLX1, TLX2, TLX3, TMPO, TNFAIP3, TNP2, TOP1, TOP1MT, TOP2A, TOP2B, TOP3A, TOP3B, TOPORS, TOX, TOX2,
TOX3, TOX4, TP63, TP73, TREX1, TRIM16, TRIM28, TTC5, TULP3, TWNK, UBTF, UIMC1, UNCX, UPF1, USF1, VAX1, VAX2, VDR, VENTX, VSX1, VSX2, WDHD1, WDR48, WHR1, WRN,
WRNIP1, WT1, XPC, XRCC2, XRCC3, XRCC4, XRCC5, XRCC6, YBX3, YY1, ZBED1, ZBED2, ZBED3, ZBED4, ZBP1, ZBTB16, ZBTB17, ZBTB26, ZBTB32, ZBTB49, ZBTB6, ZBTB7A, ZBTB7B, ZC3H12A, ZEB1,
ZEB2, ZFAND3, ZFAND5, ZFAND6, ZFHX2, ZFHX3, ZFHX4, ZFP90, ZFX, ZFY, ZHX1, ZHX2, ZHX3, ZKSCAN3, ZMYND11, ZNF146, ZNF219, ZNF239, ZNF326, ZNF341, ZNF350, ZNF395, ZNF467, ZNF512, ZNF512B,
ZNF513, ZNF582, ZNF585B, ZNF605, ZNF607, ZNF630, ZNF711, ZNF768, ZNF81, ZSCAN21, ZZZ3

Genes annotated directly: enables, IBA (31):
- A0A1D5Q151
- ATAD5 (ATPase family AAA domain containing 5)
- BAZ1A (bromodomain adjacent to zinc finger domain 1A)
- C1D (C1D nuclear receptor corepressor)
- CHD1 (chromodomain helicase DNA binding protein 1)
- CHD2 (chromodomain helicase DNA binding protein 2)
- CHD6 (chromodomain helicase DNA binding protein 6)
- CHD7 (chromodomain helicase DNA binding protein 7)
- CHTF18 (chromosome transmission fidelity factor 18)
- CRLF3 (cytokine receptor like factor 3)
- CRY1 (cryptochrome circadian regulator 1)
- DNASE1 (deoxyribonuclease 1)
- DNASE1L1 (deoxyribonuclease 1 like 1)
- DNASE1L2 (deoxyribonuclease 1 like 2)
- DNASE1L3 (deoxyribonuclease 1L3)
- DNMT3B (DNA methyltransferase 3 beta)
- LIN9 (lin-9 DREAM MuvB core complex component)
- MTF2 (metal response element binding transcription factor 2)
- NABP1 (nucleic acid binding protein 1)
- NABP2 (nucleic acid binding protein 2)
- PHF1 (PHD finger protein 1)
- PHF19 (PHD finger protein 19)
- RYBP (RING1 and YY1 binding protein)
- SMC1A (structural maintenance of chromosomes 1A)
- TAF4 (TATA-box binding protein associated factor 4)
- TFPT (TCF3 fusion partner)
- THRAP3 (thyroid hormone receptor associated protein 3)
- TIMELESS (timeless circadian regulator)
- WDR76 (WD repeat domain 76)
- ZNF292 (zinc finger protein 292)
- ZNF654 (zinc finger protein 654)

Genes annotated directly: enables, IEA; IBA (15):
- ARID2 (AT-rich interaction domain 2)
- CHD4 (chromodomain helicase DNA binding protein 4)
- CHD5 (chromodomain helicase DNA binding protein 5)
- CHD8 (chromodomain helicase DNA binding protein 8)
- DNMT1 (DNA methyltransferase 1)
- GLYR1 (glyoxylate reductase 1 homolog)
- H2BC12 (H2B clustered histone 12)
- JRK (Jrk helix-turn-helix protein)
- MBD4 (methyl-CpG binding domain 4, DNA glycosylase)
- PALB2 (partner and localizer of BRCA2)
- SMARCA1 (SWI/SNF related, matrix associated, actin dependent regulator of chromatin, subfamily a, member 1)
- SMARCA2 (SWI/SNF related, matrix associated, actin dependent regulator of chromatin, subfamily a, member 2)
- SMARCA4 (SWI/SNF related, matrix associated, actin dependent regulator of chromatin, subfamily a, member 4)
- SMC1B (structural maintenance of chromosomes 1B)
- TIGD7 (tigger transposable element derived 7)

Genes annotated directly: enables, IBA; IEA (50):
- H2BC11 (H2B clustered histone 11)
- H2BC17 (H2B clustered histone 17)
- HP1BP3 (heterochromatin protein 1 binding protein 3)
- SMARCA5 (SWI/SNF related, matrix associated, actin dependent regulator of chromatin, subfamily a, member 5)
- JRKL (JRK like)
- H2BC15 (H2B clustered histone 15)
- RLF (RLF zinc finger)
- TIGD2 (tigger transposable element derived 2)
- TAF4B (TATA-box binding protein associated factor 4b)
- CDT1 (chromatin licensing and DNA replication factor 1)
- SPO11 (SPO11 initiator of meiotic double strand breaks)
- ARID3A (AT-rich interaction domain 3A)
- ARID3B (AT-rich interaction domain 3B)
- SMARCAD1 (SWI/SNF-related, matrix-associated actin-dependent regulator of chromatin, subfamily a, containing DEAD/H box 1)
- TSHZ1 (teashirt zinc finger homeobox 1)
- LYAR (Ly1 antibody reactive)
- CHD3 (chromodomain helicase DNA binding protein 3)
- H2BC5 (H2B clustered histone 5)
- POGK (pogo transposable element derived with KRAB domain)
- ARID3C (AT-rich interaction domain 3C)
- RFC1 (replication factor C subunit 1)
- H2BC10 (H2B clustered histone 10)
- TIGD1 (tigger transposable element derived 1)
- TIGD6 (tigger transposable element derived 6)
- H2BC1 (H2B clustered histone 1)
- H2BC18 (H2B clustered histone 18)
- CENPB (centromere protein B)
- BANF2 (BANF family member 2)
- SPATA24 (spermatogenesis associated 24)
- TRNP1 (TMF1 regulated nuclear protein 1)
- F7B436
- H2BK1 (H2B.K variant histone 1)
- H2BC9 (H2B clustered histone 9)
- LOC714001 (histone H2B type 1-K)
- OTP (orthopedia homeobox)
- LIG4 (DNA ligase 4)
- H2BC26 (H2B clustered histone 26)
- THAP9 (THAP domain containing 9)
- H2BC14 (H2B clustered histone 14)
- BCLAF1 (BCL2 associated transcription factor 1)
- SPTY2D1 (SPT2 chromatin protein domain containing 1)
- TNP1 (transition protein 1)
- TSHZ3 (teashirt zinc finger homeobox 3)
- TIGD5 (tigger transposable element derived 5)
- BCLAF3 (BCLAF1 and THRAP3 family member 3)
- TSHZ2 (teashirt zinc finger homeobox 2)
- CRY2 (cryptochrome circadian regulator 2)
- H2BW1 (H2B.W histone 1)
- H2BW1C (H2B.W histone 1C)
- A0A1D5RGU8

Genes annotated directly: contributes to, IEA (9):
- DRAP1 (DR1 associated protein 1)
- GTF3C2 (general transcription factor IIIC subunit 2)
- GTF3C6 (general transcription factor IIIC subunit 6)
- LDB1 (LIM domain binding 1)
- MLXIPL (MLX interacting protein like)
- MRE11 (MRE11 homolog, double strand break repair nuclease)
- MXD3 (MAX dimerization protein 3)
- MYOD1 (myogenic differentiation 1)
- SMAD4 (SMAD family member 4)

Genes annotated directly: enables, IEA; ISS (6):
ALB FOXP2 HMGB2 PPARGC1A SOX9 TP53
